Organism: Homo sapiens
Source: Enrichr library Rummagene transcription factors
Set type: gene sets mined from supplementary tables of open-access papers
Resource: https://rummagene.com/

Genes (194):
AARS1, ACTR5, ADAM23, ADIPOQ, AK4, AK4P3, AK5, ALG8, ANP32A, ANP32CP, AP4E1, AP5M1, APOA4, ARG2, ARHGEF3, ASTN2, ATF7IP, ATP1B1, ATP6V1A, B3GALNT1, BFSP1, BMP2, BPNT1, BRD9, BRPF1,
CCNJ, CCR3, CD226, CD7, CDK5RAP3, CEBPB, CEP83, CERT1, CKMT2, CLASRP, CLN8, CPSF3, CPSF4, CR1, CR1L, CRBN, CRCT1, CTBS, CUBN, CUL3, CUL4B, DCK, DCLRE1C, DHDH, DHX15,
DNAJB2, DXO, DYNC1LI2, EIF5A2, ELK3, EPHA3, ETS2, FAM162A, FARP2, FFAR3, FNDC3A, FOLR2, FOLR3, FUT9, FXYD5, GALNT1, GIGYF1, GMPPA, GNAT1, GOLM1, GPR42, GRM7, GUCA2A, HBE1, HCRTR1,
HEY2, HNRNPF, HNRNPL, HSD17B14, HSPA4L, HTR1A, IBSP, INPP4B, ITGAV, JAK3, KCNB2, KCNK13, KCTD14, KDM5B, KLK14, LAX1, LECT2, LEPROT, LNPEP, LPGAT1, LRRC8E, LYPLA2, MAN2B1, MAPKAPK2, MCAM,
MFAP3, MKLN1, MMP14, MMP28, MNAT1, MRPS18C, MTHFD2L, NCR1, NEBL, NOD2, NOL10, NPTN, NR5A2, NTSR1, OGFRL1, OMD, PARVG, PCDHGA9, PDK1, PDZK1, PDZK1P1, PGRMC2, PHF3, PIAS4, PIGL,
PIP5K1B, PITX2, PLCE1, PLCL2, PLEKHA1, PLPP3, PNISR, PPP2R3B, PRKG2, PROX1, PRR15L, PRRX1, PRSS22, PSCA, PTPN13, RAB30, RAB3GAP2, RBM42, RCAN3, RECK, RHOU, RIGI, RNASEL, RNLS, ROCK1,
ROS1, RRAGC, RSRP1, RWDD3, S100G, SERPINI1, SFT2D1, SH3TC1, SHQ1, SLC13A2, SLC27A6, SLC31A1, SMARCE1, SNPH, SOX4, SRSF11, ST18, STAT5B, STC1, STRN3, SUPT6H, SYT5, TAS2R4, TBC1D15, TBX4,
TGIF1, TIMM8A, TMEM115, TNFSF10, TNNI2, TRH, TSN, UBE2I, UBE4B, UBP1, UCHL1, UNKL, WASF3, WTAP, ZDHHC3, ZNF124, ZNF136, ZNF24, ZNF670

Gene list: PMC5577301-in-17-237-s001.xls-AR Upregulated DEGs-Liver GSE13440 GENE AR
Study: PMC5577301, GSE13440
